Organism: Homo sapiens
Source: Harmonizome dataset GeneRIF Biological Term Annotations
Set type: biological term
Association: gene-biological term associations from literature-supported statements describing functions of genes
Measurement: association by literature curation

Genes (7):
KCNE1, SGK3, RAB43, NEDD4L, SGK2, SGK1, KCNH2

Gene list: sgk13
